# sensory perception of bitter taste

Organism: Caenorhabditis elegans
Source: Gene Ontology annotations
Aspect: biological process
Evidence codes: IEA electronic annotation; IGI genetic interaction; IMP mutant phenotype

The series of events required to receive a bitter taste stimulus, convert it to a molecular signal, and recognize and characterize the signal. This is a neurological process.

Genes annotated directly (9):
- rgs-3 (RGS domain-containing protein;Regulator of G-protein signaling rgs-3): involved in, IGI with egl-4 (has input quinine) PMID:23874221; IGI with rgs-1 (has input quinine) PMID:23874221; IMP (has input quinine; occurs in ASH) PMID:23874221
- odr-1 (guanylate cyclase): involved in, IGI with egl-4 (has input quinine) PMID:23874221; IMP (has input quinine) PMID:23874221; IEA
- gpa-3 (Guanine nucleotide-binding protein alpha-3 subunit): involved in, IMP PMID:14988722
- glr-1 (Glutamate receptor 1): involved in, IMP PMID:14988722
- gcy-33 (Soluble guanylate cyclase gcy-33;guanylate cyclase): involved in, IGI with egl-4 (has input quinine) PMID:23874221; IMP (has input quinine) PMID:23874221
- egl-4 (cGMP-dependent protein kinase;cGMP-dependent protein kinase egl-4): involved in, IGI with odr-1 (has input quinine) PMID:23874221; IGI with rgs-1 (has input quinine) PMID:23874221; IGI with gcy-33 (has input quinine) PMID:23874221; IGI with gcy-34 (has input quinine) PMID:23874221; 3 more
- gcy-27 (Receptor-type guanylate cyclase gcy-27): involved in, IGI with egl-4 (has input quinine) PMID:23874221; IMP (has input quinine) PMID:23874221; IEA
- rgs-1 (RGS domain-containing protein;Regulator of G-protein signaling rgs-1): involved in, IGI with egl-4 (has input quinine) PMID:23874221; IGI with rgs-3 (has input quinine) PMID:23874221; IMP (has input quinine; occurs in ASH) PMID:23874221
- gcy-34 (Soluble guanylate cyclase gcy-34): involved in, IGI with egl-4 (has input quinine) PMID:23874221; IMP (has input quinine) PMID:23874221

Identifier: GO:0050913
Synonyms: bitter taste perception
Parent terms: is a sensory perception of taste
